# ABC transporters

Organism: Homo sapiens
Source: miEAA, KEGG mature

microRNAs (555):
hsa-let-7a-3p, hsa-let-7b-3p, hsa-let-7b-5p, hsa-let-7f-1-3p, hsa-miR-1-3p, hsa-miR-100-3p, hsa-miR-101-3p, hsa-miR-105-5p, hsa-miR-106a-5p, hsa-miR-106b-5p, hsa-miR-10a-5p, hsa-miR-1199-3p, hsa-miR-1207-5p, hsa-miR-1208, hsa-miR-122-5p, hsa-miR-1224-3p, hsa-miR-1226-3p, hsa-miR-1226-5p, hsa-miR-1229-3p, hsa-miR-124-3p, hsa-miR-1249-3p, hsa-miR-1250-3p, hsa-miR-1257, hsa-miR-125b-5p, hsa-miR-1266-3p,
hsa-miR-1273h-3p, hsa-miR-1273h-5p, hsa-miR-1275, hsa-miR-1277-5p, hsa-miR-1279, hsa-miR-128-3p, hsa-miR-1281, hsa-miR-129-5p, hsa-miR-1291, hsa-miR-1292-3p, hsa-miR-1295b-5p, hsa-miR-1304-3p, hsa-miR-1304-5p, hsa-miR-1307-3p, hsa-miR-130a-3p, hsa-miR-130b-3p, hsa-miR-130b-5p, hsa-miR-132-3p, hsa-miR-1323, hsa-miR-134-5p, hsa-miR-1343-5p, hsa-miR-136-5p, hsa-miR-138-2-3p, hsa-miR-141-5p, hsa-miR-142-3p,
hsa-miR-144-3p, hsa-miR-145-5p, hsa-miR-1470, hsa-miR-148a-5p, hsa-miR-148b-3p, hsa-miR-149-3p, hsa-miR-150-5p, hsa-miR-153-3p, hsa-miR-1538, hsa-miR-155-5p, hsa-miR-1587, hsa-miR-15a-5p, hsa-miR-15b-3p, hsa-miR-15b-5p, hsa-miR-16-2-3p, hsa-miR-16-5p, hsa-miR-17-3p, hsa-miR-17-5p, hsa-miR-181a-2-3p, hsa-miR-181a-5p, hsa-miR-181b-2-3p, hsa-miR-181b-3p, hsa-miR-1825, hsa-miR-1827, hsa-miR-183-5p,
hsa-miR-185-3p, hsa-miR-185-5p, hsa-miR-186-3p, hsa-miR-186-5p, hsa-miR-188-5p, hsa-miR-1910-3p, hsa-miR-1912-3p, hsa-miR-1914-3p, hsa-miR-1915-3p, hsa-miR-192-3p, hsa-miR-192-5p, hsa-miR-195-3p, hsa-miR-195-5p, hsa-miR-197-3p, hsa-miR-1976, hsa-miR-199a-5p, hsa-miR-199b-5p, hsa-miR-19a-3p, hsa-miR-19a-5p, hsa-miR-19b-1-5p, hsa-miR-19b-2-5p, hsa-miR-19b-3p, hsa-miR-204-5p, hsa-miR-20a-5p, hsa-miR-20b-5p,
hsa-miR-21-5p, hsa-miR-210-3p, hsa-miR-211-5p, hsa-miR-212-3p, hsa-miR-214-3p, hsa-miR-215-3p, hsa-miR-215-5p, hsa-miR-216b-5p, hsa-miR-218-1-3p, hsa-miR-218-5p, hsa-miR-222-3p, hsa-miR-223-3p, hsa-miR-224-5p, hsa-miR-23a-3p, hsa-miR-23b-3p, hsa-miR-24-3p, hsa-miR-2467-3p, hsa-miR-25-5p, hsa-miR-26a-5p, hsa-miR-26b-3p, hsa-miR-26b-5p, hsa-miR-27a-3p, hsa-miR-27b-3p, hsa-miR-300, hsa-miR-301a-3p,
hsa-miR-301b-3p, hsa-miR-302a-3p, hsa-miR-302b-3p, hsa-miR-302c-3p, hsa-miR-302d-3p, hsa-miR-302e, hsa-miR-3074-5p, hsa-miR-30a-5p, hsa-miR-30b-3p, hsa-miR-30c-1-3p, hsa-miR-30c-2-3p, hsa-miR-31-5p, hsa-miR-3117-3p, hsa-miR-3123, hsa-miR-3127-3p, hsa-miR-3130-5p, hsa-miR-3133, hsa-miR-3135b, hsa-miR-3148, hsa-miR-3150a-3p, hsa-miR-3157-5p, hsa-miR-3163, hsa-miR-3166, hsa-miR-3167, hsa-miR-3169,
hsa-miR-3175, hsa-miR-3180-5p, hsa-miR-3183, hsa-miR-3184-5p, hsa-miR-3187-3p, hsa-miR-3191-5p, hsa-miR-3192-5p, hsa-miR-320a-3p, hsa-miR-320b, hsa-miR-320c, hsa-miR-320d, hsa-miR-320e, hsa-miR-324-5p, hsa-miR-326, hsa-miR-328-3p, hsa-miR-329-3p, hsa-miR-330-3p, hsa-miR-330-5p, hsa-miR-335-5p, hsa-miR-339-5p, hsa-miR-33a-3p, hsa-miR-33a-5p, hsa-miR-33b-3p, hsa-miR-33b-5p, hsa-miR-340-5p,
hsa-miR-345-5p, hsa-miR-346, hsa-miR-34b-3p, hsa-miR-361-3p, hsa-miR-3612, hsa-miR-3619-5p, hsa-miR-362-3p, hsa-miR-3620-5p, hsa-miR-3622a-3p, hsa-miR-3622b-3p, hsa-miR-3652, hsa-miR-3664-5p, hsa-miR-3666, hsa-miR-3671, hsa-miR-3679-3p, hsa-miR-3680-3p, hsa-miR-3689a-3p, hsa-miR-3689b-3p, hsa-miR-3689c, hsa-miR-369-3p, hsa-miR-3690, hsa-miR-372-3p, hsa-miR-373-3p, hsa-miR-374a-5p, hsa-miR-374b-5p,
hsa-miR-377-5p, hsa-miR-381-3p, hsa-miR-384, hsa-miR-3919, hsa-miR-3924, hsa-miR-3929, hsa-miR-3941, hsa-miR-3978, hsa-miR-409-5p, hsa-miR-411-5p, hsa-miR-423-5p, hsa-miR-424-5p, hsa-miR-4252, hsa-miR-4254, hsa-miR-4257, hsa-miR-4263, hsa-miR-4267, hsa-miR-4276, hsa-miR-4279, hsa-miR-4284, hsa-miR-4287, hsa-miR-4290, hsa-miR-4291, hsa-miR-4295, hsa-miR-4299,
hsa-miR-4306, hsa-miR-4307, hsa-miR-4308, hsa-miR-4311, hsa-miR-4323, hsa-miR-4326, hsa-miR-4327, hsa-miR-4328, hsa-miR-433-3p, hsa-miR-4420, hsa-miR-4429, hsa-miR-4430, hsa-miR-4433a-3p, hsa-miR-4433b-3p, hsa-miR-4434, hsa-miR-4435, hsa-miR-4436b-3p, hsa-miR-4438, hsa-miR-4447, hsa-miR-4456, hsa-miR-4472, hsa-miR-4478, hsa-miR-448, hsa-miR-4480, hsa-miR-4482-5p,
hsa-miR-4492, hsa-miR-4495, hsa-miR-4496, hsa-miR-4498, hsa-miR-449b-3p, hsa-miR-450b-5p, hsa-miR-4511, hsa-miR-4516, hsa-miR-451a, hsa-miR-4525, hsa-miR-4530, hsa-miR-4531, hsa-miR-4534, hsa-miR-4537, hsa-miR-4539, hsa-miR-454-3p, hsa-miR-455-3p, hsa-miR-4632-5p, hsa-miR-4635, hsa-miR-4638-5p, hsa-miR-4644, hsa-miR-4649-3p, hsa-miR-4653-3p, hsa-miR-4656, hsa-miR-4659a-5p,
hsa-miR-4659b-5p, hsa-miR-4665-5p, hsa-miR-4666a-3p, hsa-miR-4668-5p, hsa-miR-4671-3p, hsa-miR-4675, hsa-miR-4676-5p, hsa-miR-4685-3p, hsa-miR-4685-5p, hsa-miR-4687-3p, hsa-miR-4690-3p, hsa-miR-4695-5p, hsa-miR-4699-3p, hsa-miR-4700-3p, hsa-miR-4701-5p, hsa-miR-4705, hsa-miR-4710, hsa-miR-4714-3p, hsa-miR-4717-3p, hsa-miR-4719, hsa-miR-4722-3p, hsa-miR-4722-5p, hsa-miR-4723-3p, hsa-miR-4723-5p, hsa-miR-4724-5p,
hsa-miR-4728-5p, hsa-miR-4731-5p, hsa-miR-4739, hsa-miR-4741, hsa-miR-4745-3p, hsa-miR-4753-3p, hsa-miR-4755-5p, hsa-miR-4758-3p, hsa-miR-4759, hsa-miR-4762-5p, hsa-miR-4763-3p, hsa-miR-4768-3p, hsa-miR-4768-5p, hsa-miR-4771, hsa-miR-4772-3p, hsa-miR-4773, hsa-miR-4776-3p, hsa-miR-4783-5p, hsa-miR-4793-3p, hsa-miR-484, hsa-miR-485-5p, hsa-miR-487a-3p, hsa-miR-490-3p, hsa-miR-491-3p, hsa-miR-491-5p,
hsa-miR-494-3p, hsa-miR-495-3p, hsa-miR-497-3p, hsa-miR-497-5p, hsa-miR-498-5p, hsa-miR-499b-5p, hsa-miR-5001-3p, hsa-miR-5001-5p, hsa-miR-5003-3p, hsa-miR-5006-3p, hsa-miR-500b-3p, hsa-miR-5010-5p, hsa-miR-504-3p, hsa-miR-505-5p, hsa-miR-507, hsa-miR-508-5p, hsa-miR-5088-3p, hsa-miR-5088-5p, hsa-miR-5089-5p, hsa-miR-509-3p, hsa-miR-5094, hsa-miR-512-3p, hsa-miR-513b-5p, hsa-miR-514a-3p, hsa-miR-514b-3p,
hsa-miR-5187-3p, hsa-miR-518c-5p, hsa-miR-5190, hsa-miR-5194, hsa-miR-5195-3p, hsa-miR-519c-3p, hsa-miR-519d-3p, hsa-miR-520a-3p, hsa-miR-520b-3p, hsa-miR-520c-3p, hsa-miR-520d-3p, hsa-miR-520d-5p, hsa-miR-520e-3p, hsa-miR-520g-3p, hsa-miR-520h, hsa-miR-522-5p, hsa-miR-524-5p, hsa-miR-526b-3p, hsa-miR-541-3p, hsa-miR-548a-3p, hsa-miR-548ag, hsa-miR-548ai, hsa-miR-548ar-3p, hsa-miR-548az-3p, hsa-miR-548ba,
hsa-miR-548e-3p, hsa-miR-548f-3p, hsa-miR-548o-3p, hsa-miR-548q, hsa-miR-548s, hsa-miR-557, hsa-miR-5571-3p, hsa-miR-5582-3p, hsa-miR-5586-5p, hsa-miR-5589-3p, hsa-miR-5589-5p, hsa-miR-5590-5p, hsa-miR-5685, hsa-miR-5692a, hsa-miR-5692b, hsa-miR-5692c, hsa-miR-5698, hsa-miR-570-5p, hsa-miR-5703, hsa-miR-576-5p, hsa-miR-580-5p, hsa-miR-585-5p, hsa-miR-587, hsa-miR-588, hsa-miR-603,
hsa-miR-605-5p, hsa-miR-607, hsa-miR-6080, hsa-miR-6081, hsa-miR-6086, hsa-miR-6089, hsa-miR-610, hsa-miR-6124, hsa-miR-6126, hsa-miR-613, hsa-miR-6132, hsa-miR-615-3p, hsa-miR-6165, hsa-miR-618, hsa-miR-619-5p, hsa-miR-623, hsa-miR-625-5p, hsa-miR-627-3p, hsa-miR-634, hsa-miR-642a-3p, hsa-miR-642b-3p, hsa-miR-642b-5p, hsa-miR-6499-3p, hsa-miR-650, hsa-miR-6504-3p,
hsa-miR-6506-5p, hsa-miR-6510-5p, hsa-miR-6511a-5p, hsa-miR-6512-3p, hsa-miR-6514-5p, hsa-miR-6516-5p, hsa-miR-653-3p, hsa-miR-654-5p, hsa-miR-660-5p, hsa-miR-661, hsa-miR-665, hsa-miR-6720-3p, hsa-miR-6720-5p, hsa-miR-6721-5p, hsa-miR-6727-3p, hsa-miR-6730-3p, hsa-miR-6731-5p, hsa-miR-6734-3p, hsa-miR-6734-5p, hsa-miR-6735-5p, hsa-miR-6738-5p, hsa-miR-6741-3p, hsa-miR-6747-3p, hsa-miR-6749-3p, hsa-miR-6756-3p,
hsa-miR-6763-5p, hsa-miR-6764-3p, hsa-miR-6764-5p, hsa-miR-6765-3p, hsa-miR-6769a-5p, hsa-miR-6769b-3p, hsa-miR-6769b-5p, hsa-miR-6771-3p, hsa-miR-6773-3p, hsa-miR-6778-3p, hsa-miR-6779-5p, hsa-miR-6780a-3p, hsa-miR-6780a-5p, hsa-miR-6785-3p, hsa-miR-6785-5p, hsa-miR-6787-3p, hsa-miR-6788-5p, hsa-miR-6791-3p, hsa-miR-6799-5p, hsa-miR-6805-5p, hsa-miR-6807-5p, hsa-miR-6808-5p, hsa-miR-6809-3p, hsa-miR-6814-5p, hsa-miR-6817-3p,
hsa-miR-6820-5p, hsa-miR-6823-5p, hsa-miR-6824-3p, hsa-miR-6825-5p, hsa-miR-6829-3p, hsa-miR-6829-5p, hsa-miR-6832-3p, hsa-miR-6833-3p, hsa-miR-6834-5p, hsa-miR-6836-3p, hsa-miR-6836-5p, hsa-miR-6837-5p, hsa-miR-6838-5p, hsa-miR-6840-3p, hsa-miR-6846-5p, hsa-miR-6848-5p, hsa-miR-6849-3p, hsa-miR-6864-5p, hsa-miR-6866-5p, hsa-miR-6870-5p, hsa-miR-6873-3p, hsa-miR-6878-5p, hsa-miR-6879-3p, hsa-miR-6879-5p, hsa-miR-6881-3p,
hsa-miR-6883-5p, hsa-miR-6884-5p, hsa-miR-6887-3p, hsa-miR-6890-3p, hsa-miR-6892-3p, hsa-miR-6893-5p, hsa-miR-7-1-3p, hsa-miR-7-2-3p, hsa-miR-7-5p, hsa-miR-7106-5p, hsa-miR-7110-3p, hsa-miR-7111-3p, hsa-miR-7111-5p, hsa-miR-7112-5p, hsa-miR-7113-5p, hsa-miR-7151-3p, hsa-miR-7152-5p, hsa-miR-7158-3p, hsa-miR-7160-5p, hsa-miR-761, hsa-miR-762, hsa-miR-765, hsa-miR-766-3p, hsa-miR-767-5p, hsa-miR-7703,
hsa-miR-7843-5p, hsa-miR-7851-3p, hsa-miR-7853-5p, hsa-miR-7855-5p, hsa-miR-7975, hsa-miR-7978, hsa-miR-8064, hsa-miR-8082, hsa-miR-8083, hsa-miR-8085, hsa-miR-8485, hsa-miR-873-3p, hsa-miR-873-5p, hsa-miR-876-5p, hsa-miR-888-5p, hsa-miR-889-3p, hsa-miR-890, hsa-miR-9-3p, hsa-miR-9-5p, hsa-miR-922, hsa-miR-92a-2-5p, hsa-miR-92a-3p, hsa-miR-92b-3p, hsa-miR-93-5p, hsa-miR-935,
hsa-miR-939-5p, hsa-miR-940, hsa-miR-96-5p, hsa-miR-98-3p, hsa-miR-98-5p
